# eukaryotic translation initiation factor 2 complex assembly

Organism: Xenopus tropicalis
Source: Gene Ontology annotations
Aspect: biological process
Evidence codes: ISS sequence or structural similarity

The aggregation, arrangement and bonding together of a set of components to form an eukaryotic translation initiation factor 2 complex.

Genes annotated directly (1):
- cdc123 (cell division cycle 123): acts upstream of or within, ISS

Identifier: GO:1905143
Synonyms: eIF-2 assembly; eIF-2 formation; eIF2 assembly; eIF2 formation; eukaryotic translation initiation factor 2 complex formation
Parent terms: is a protein-containing complex assembly
